Gene list: Abnormal Sperm Principal Piece Morphology MP:0009836
Species: Mus musculus
Database: Enrichr library MGI Mammalian Phenotype Level 4 2024
Set type: genes associated with a phenotype
Resource: http://www.informatics.jax.org/

Genes (16):
- Akap3 (A kinase anchor protein 3)
- Bbs7 (Bardet-Biedl syndrome 7)
- Cfap44 (cilia and flagella associated protein 44)
- Cfap69 (cilia and flagella associated protein 69)
- Dnah2 (dynein, axonemal, heavy chain 2)
- Dpy19l2 (dpy-19 like 2)
- Eno4 (enolase 4)
- Gpx4 (glutathione peroxidase 4)
- Mtmr14 (myotubularin related protein 14)
- Ppp1cc (protein phosphatase 1 catalytic subunit gamma)
- Septin4 (septin 4)
- Spag4 (sperm associated antigen 4)
- Spag6 (sperm associated antigen 6)
- Ttc21a (tetratricopeptide repeat domain 21A)
- Ttc29 (tetratricopeptide repeat domain 29)
- Ttll9 (tubulin tyrosine ligase-like family, member 9)
